# long-day photoperiodism, flowering

Organism: Arabidopsis thaliana
Source: Gene Ontology annotations
Aspect: biological process
Evidence codes: IBA biological aspect of ancestor; IEP expression pattern; IGI genetic interaction; IMP mutant phenotype

A change from the vegetative to the reproductive phase as a result of detection of, or exposure to, a period of light that exceeds the critical day length. The critical day length varies between species. Although the term is long-day is used, most species actually respond to the duration of the night, so that the response will occur when a period of darkness falls short of the number of hours defined by 24 minus the critical day length.

Genes annotated directly (18):
- ABH1 (ARM repeat superfamily protein): acts upstream of or within, IMP PMID:17488241
- ARP4 (actin-related protein 4): acts upstream of or within, IMP PMID:15743449
- AT1G22610 (C2 calcium/lipid-binding plant phosphoribosyltransferase family protein): acts upstream of or within, IMP PMID:29259105 | involved in, IBA
- AT1G72390 (nuclear receptor coactivator): involved in, IMP PMID:24127609
- AT3G13670 (Protein kinase family protein): acts upstream of or within, IMP PMID:28790150
- CCA1 (circadian clock associated 1): acts upstream of or within, IGI with LHY PMID:19011118
- CRY2 (cryptochrome 2): involved in, IMP PMID:21296763
- FLR1 (Leucine-rich repeat (LRR) family protein): involved in, IEP PMID:22319055
- FTIP1 (C2 calcium/lipid-binding plant phosphoribosyltransferase family protein): acts upstream of or within, IMP PMID:22529749; IMP PMID:29259105 | involved in, IBA
- HB31 (homeobox protein 31): involved in, IEP PMID:22319055
- LHY (Homeodomain-like superfamily protein): acts upstream of or within, IGI with CCA1 PMID:19011118
- NF-YB2 (nuclear factor Y, subunit B2): acts upstream of or within, IMP PMID:28526714
- NF-YC3 (nuclear factor Y, subunit C3): acts upstream of or within, IMP PMID:28526714
- SAR3 (SUPPRESSOR OF AUXIN RESISTANCE 3): acts upstream of or within, IEP PMID:31826964
- TCH2 (EF hand calcium-binding protein family): acts upstream of or within, IMP PMID:16113225
- TPS1 (trehalose-6-phosphate synthase): acts upstream of or within, IMP PMID:32276986
- VOZ1 (vascular plant one zinc finger protein): involved in, IMP PMID:22904146
- VOZ2 (vascular plant one zinc finger protein 2): involved in, IMP PMID:22904146

Identifier: GO:0048574
Synonyms: long-day photoperiodic control of flowering; long-day photoperiodic control of flowering time; long-day photoperiodic control of inflorescence development; response to long-day, flowering; response to short-night, flowering; short-night photoperiodism, flowering
Parent terms: is a long-day photoperiodism; is a photoperiodism, flowering
